# fetal encasement syndrome

Organism: Xenopus tropicalis
Source: Alliance of Genome Resources disease annotations
Evidence codes: IEA electronic annotation

A syndrome that has material basis in homozygous mutation in the CHUK gene on chromosome 10q24 and is characterized by multiple fetal malformations including defective face and seemingly absent limbs, which are bound to the trunk and encased under the skin.

Associated genes (1):
- chuk (component of inhibitor of nuclear factor kappa B kinase complex): implicated via orthology, IEA based on CHUK (Hsa), Chuk (Mmu)

Identifier: DOID:0060647
Synonyms: cocoon syndrome
Parent terms: is a autosomal recessive disease; is a syndrome; is a Skin Abnormalities; is a Fetal Diseases; is a Congenital Limb Deformities; is a Craniofacial Abnormalities
